Organism: Homo sapiens
Source: Enrichr library lncHUB lncRNA Co-Expression
Set type: genes whose expression correlates most with the named gene across public RNA-seq samples
Resource: https://amp.pharm.mssm.edu/lnchub/

Genes (100):
AGO3, ALMS1, ANKAR, ANKRD36, ANKRD36B, ANKRD61, ARID1B, BPTF, BTBD18, C6orf163, CARF, CATSPER2, CBX5, CCDC66, CLHC1, DCAF16, EBLN2, ERCC6L2, ERCC8, EXOG, FAM184B, FAM186B, FAM193A, GCNT7, GPATCH2L,
HMBOX1, INO80D, IRAK1BP1, KIAA1328, KIF27, KMT2C, LRRC37B, MBD5, MED28, MSI2, N4BP2L2, NKTR, NR2C2, PACRGL, POU5F2, PROX2, PTCD2, PUS7L, RBM12B, RFX7, RFXAP, RPAP2, SCAI, SHPRH, SMIM8,
SPDYE1, SPDYE16, SPDYE5, TAS2R13, TAS2R14, TAS2R19, TAS2R3, TAS2R30, TAS2R31, TAS2R4, TMEM161B, TNRC6B, TRMT10B, TSEN2, TSSK4, TYW5, UBE3D, UBN2, USP45, WDPCP, ZBTB26, ZBTB37, ZKSCAN8, ZNF141, ZNF169,
ZNF236, ZNF382, ZNF445, ZNF460, ZNF493, ZNF506, ZNF510, ZNF518A, ZNF519, ZNF559-ZNF177, ZNF619, ZNF620, ZNF621, ZNF660, ZNF708, ZNF709, ZNF717, ZNF721, ZNF780B, ZNF782, ZNF8, ZNF808, ZNF81, ZNF852, ZNF891

Set: STX18-AS1
